Organism: Candida parapsilosis CDC317
Source: Gene Ontology annotations
Aspect: biological process
Evidence codes: IEA electronic annotation

Genes annotated directly (1):
- SOG2 (Sog2p): acts upstream of or within, IEA

GO term: positive regulation of establishment of bipolar cell polarity regulating cell shape
Any process that increases the rate, frequency or extent of the establishment of bipolar cell polarity that regulates the shape of a cell.
Identifier: GO:0061161
Parent terms: is a regulation of establishment of bipolar cell polarity regulating cell shape; is a positive regulation of establishment of bipolar cell polarity; is a positive regulation of establishment or maintenance of bipolar cell polarity regulating cell shape
